Gene list: MP_MOTTLED_COAT
Species: Mus musculus
Database: MSigDB 2026.2.Mm, Mammalian Phenotype Ontology
Description: coat has spots, streaks, and/or blotches of a different color
Exact source: MP:0000421

Members (7):
- Oca2 (oculocutaneous albinism II)
- Htr2c (5-hydroxytryptamine (serotonin) receptor 2C)
- a (nonagouti)
- Mcoln3 (mucolipin 3)
- Atp7a (ATPase, copper transporting, alpha polypeptide)
- Tyr (tyrosinase)
- Ntrk1 (neurotrophic tyrosine kinase, receptor, type 1)
